MLST8
Homo sapiens, Harmonizome dataset Pathway Commons Protein-Protein Interactions

MTOR associated protein, LST8 homolog (S. cerevisiae).  (NCBI Entrez Gene Database, 64223)

Link: http://www.ncbi.nlm.nih.gov/gene/64223
Set type: interacting protein
Association: protein-protein associations from low-throughput or high-throughput protein-protein interaction data
Measurement: association by data aggregation

Genes (68):
RPS18, TUBB, RGS9, STAT1, PLD1, KRT10, PRKCA, TUBA1A, TSC1, PRMT1, DHRS7, CDYL, RRAGD, AKT1, YWHAB, SQSTM1, PRR5, HSF1, RRN3, FKBP8, RICTOR, TIA1, MTOR, ATXN1, PLD2,
CLIP1, AKT3, CLTC, WIZ, MAPKAP1, NUDC, HSPA1B, SGK1, HNRNPUL1, CAD, RPS9, AKT2, DEPTOR, NRF1, RPL13, UBC, RRAGA, YWHAE, ULK1, CCT2, ZNF24, RGS9BP, KRT85, EIF4EBP1, RRAGB,
EHMT2, TSC2, EIF4E, RPS6KB1, RHEB, DHX36, RRAGC, DDB1, AKT1S1, SREBF1, RPS3A, IRS1, RPTOR, A2M, SUZ12, PRR5L, NUCLEOLIN, FLNA
